Relations of Homo sapiens SIDT2 in MSigDB transcription factor motif sets, through Pathway Commons

SIDT2 has its expression controlled by ATF1; ATF4; CREB1; FOXF2; GTF2A1; GTF2A2; HNF1A; SP1.